PSMB9 (Homo sapiens): relations recorded in MSigDB transcription factor motif sets

PSMB9 has its expression controlled by IRF1; IRF2; IRF7; IRF8.